Relations of Homo sapiens TMEM71 in MSigDB transcription factor motif sets, through Pathway Commons

TMEM71 has its expression controlled by AR; CEBPA; ESRRA; ETS1; ETS2; ETV7; FOXO1; FOXO3; FOXO4; GATA4; GATA6; GFI1; HSF1; HSF2; LEF1; MEF2A; MEIS1; NF1; POU3F1; TAL1; TCF3; TCF4; ZHX2.